# PD144440

Organism: Homo sapiens
Source: Probes & Drugs

Targets (5):
- CA12 (carbonic anhydrase 12): biochemical pActivity 5.45
- CA6 (carbonic anhydrase 6): biochemical pActivity 5.5
- CA9 (carbonic anhydrase 9): biochemical pActivity 5.34
- CA2 (carbonic anhydrase 2): biochemical pActivity 6.22
- CA1 (carbonic anhydrase 1): biochemical pActivity 5.62
